GO term: positive regulation of T-helper 1 cell differentiation
Species: Macaca mulatta
Database: Gene Ontology annotations
Description: Any process that activates or increases the frequency, rate or extent of T-helper 1 cell differentiation.
Identifier: GO:0045627
Synonyms: up regulation of T-helper 1 cell differentiation; up-regulation of T-helper 1 cell differentiation; upregulation of T-helper 1 cell differentiation
Parent terms: is a positive regulation of immune effector process; is a positive regulation of T-helper cell differentiation; is a regulation of T-helper 1 cell differentiation
Regulates: positively regulates T-helper 1 cell differentiation
Aspect: biological process
Evidence codes: IEA electronic annotation

Genes annotated directly (2):
- ANXA1 (annexin A1): involved in, IEA
- SOCS5 (suppressor of cytokine signaling 5): involved in, IEA
